# spindle assembly

Organism: Homo sapiens
Source: Harmonizome dataset GO Biological Process Annotations 2023
Set type: biological process
Association: gene-biological process associations from curated gene annotations
Measurement: association by literature curation

The aggregation, arrangement and bonding together of a set of components to form the spindle, the array of microtubules and associated molecules that serves to move duplicated chromosomes apart. (Gene Ontology, GO_0051225)

Genes (82):
AAAS, ABRAXAS1, ABRAXAS2, ARHGEF10, BCCIP, CCDC61, CEP192, CEP63, CHEK2, CLASP1, CLASP2, CSNK1D, FLNA, GOLGA2, GOLGA6A, GOLGA6B, GOLGA6C, GOLGA8A, GOLGA8CP, GOLGA8DP, GOLGA8G, GOLGA8H, GOLGA8IP, GOLGA8J, GOLGA8K,
GOLGA8M, GOLGA8N, GOLGA8O, GOLGA8Q, GOLGA8S, GOLGA8T, HAUS1, HAUS2, HAUS3, HAUS4, HAUS5, HAUS6, HAUS7, HAUS8, HDAC3, INO80, KASH5, KIF11, KIF2A, KIF3B, KIFC1, KIFC2, KPNB1, LSM14A, MAP9,
MAPRE1, MAPRE2, MAPRE3, MISP, MZT1, NCOR1, NEK2, NEK6, NEK7, NUMA1, OFD1, PIBF1, RAB11A, RCC1, RHOA, RPS3, SAC3D1, SMC1A, SMC3, SPICE1, STAG1, STAG2, STARD9, TNKS, TPX2,
TUBGCP2, TUBGCP3, TUBGCP4, TUBGCP5, TUBGCP6, WRAP73, ZNF207

Link: http://amigo.geneontology.org/amigo/term/GO_0051225
